positive regulation of mesenchymal stem cell migration (GO:1905322)
Mus musculus, miEAA, GO Annotations indirect mature

microRNAs (24):
mmu-miR-101a-3p, mmu-miR-1187, mmu-miR-1192, mmu-miR-1198-5p, mmu-miR-126a-5p, mmu-miR-150-5p, mmu-miR-15a-5p, mmu-miR-202-5p, mmu-miR-218-5p, mmu-miR-3092-3p, mmu-miR-335-3p, mmu-miR-3471, mmu-miR-421-3p, mmu-miR-466a-5p, mmu-miR-466d-5p, mmu-miR-466e-5p, mmu-miR-466i-5p, mmu-miR-466k, mmu-miR-466l-5p, mmu-miR-466p-5p, mmu-miR-495-3p, mmu-miR-511-3p, mmu-miR-654-3p, mmu-miR-9-5p
